# G protein-coupled receptor internalization (GO:0002031)

Organism: Mus musculus
Source: miEAA, GO Annotations indirect mature

microRNAs (17):
- mmu-miR-324-3p
- mmu-miR-3113-5p
- mmu-miR-34b-5p
- mmu-miR-362-3p
- mmu-miR-26a-5p
- mmu-miR-124-3p
- mmu-miR-329-3p
- mmu-miR-466i-3p
- mmu-miR-1952
- mmu-miR-30e-5p
- mmu-let-7d-5p
- mmu-miR-7b-5p
- mmu-miR-328-3p
- mmu-miR-1931
- mmu-miR-297a-5p
- mmu-miR-3473c
- mmu-miR-1930-5p
